GO term: conjugation with cellular fusion
Species: Schizosaccharomyces pombe
Database: Gene Ontology annotations
Description: A conjugation process that results in the union of cellular and genetic information from compatible mating types. An example of this process is found in Saccharomyces cerevisiae.
Identifier: GO:0000747
Parent terms: is a sexual reproduction
Child terms with annotated genes: karyogamy involved in conjugation with cellular fusion (5); nuclear migration involved in conjugation with cellular fusion (6); agglutination involved in conjugation with cellular fusion (2); cytogamy (16); pheromone response MAPK cascade (6); mating projection tip cell wall disassembly (7)
Aspect: biological process
Evidence codes: EXP inferred from experiment; IBA biological aspect of ancestor; IMP mutant phenotype

Genes annotated directly (18):
- byr1 (MAP kinase kinase Byr1): involved in, IMP PMID:3042386
- cfr1 (CHS5-like protein Cfr1): involved in, IBA
- dni1 (tetraspan protein, claudin Dni1): involved in, IBA
- fkh1 (FKBP-type peptidyl-prolyl cis-trans isomerase Fkh1): involved in, IMP PMID:11335722
- fus1 (formin Fus1): involved in, IMP PMID:7791776
- isp6 (vacuolar serine protease Isp6): involved in, IMP PMID:7954893
- krp1 (kexin): involved in, EXP PMID:7813430
- mam1 (M-factor transmembrane transporter Mam1): involved in, IMP PMID:16288715
- mam3 (cell surface adhesion protein for conjugation Mam3): involved in, IMP PMID:28410370
- mam4 (protein-S isoprenylcysteine O-methyltransferase Mam4): involved in, IMP PMID:9032282
- pop1 (cullin 1 adaptor protein Pop1): involved in, IMP PMID:9472077
- ras1 (GTPase Ras1): involved in, IMP PMID:3042386
- rng8 (protein Rng8): involved in, IMP PMID:28410370
- rng9 (protein Rng9): involved in, IMP PMID:28410370
- scd2 (Cdc42 GTPase complex scaffold subunit Scd2): involved in, IBA
- ste6 (RasGEF Ste6): involved in, IMP PMID:2107403
- sxa2 (serine carboxypeptidase Sxa2): involved in, IMP PMID:1549128
- twf1 (twinfilin): involved in, IMP PMID:28410370

Further genes annotated to more specific terms (33):
mal3 cdc42 myo51 agn2 eng2 map4 rgs1 eng1 dlc1 acp2 exg2 byr2 agn1 tht1 prm1 dhc1 klp2 tht2 ssm4 mto1 ste7 exg3 exg1 ste4 dli1
dni2 spk1 cdc3 myo52 slm1 acp1 shk2 cdc8
